Organism: Homo sapiens
Source: miEAA, miRBase Seed family mature

microRNAs (2):
- hsa-miR-33b-5p
- hsa-miR-33a-5p

microRNA set: UGCAUUG
